# Facioscapulohumeral muscular dystrophy

Organism: Homo sapiens
Source: Enrichr library Jensen DISEASES
Set type: genes associated with a disease
Resource: http://diseases.jensenlab.org/

Genes (28):
ASH1L, CRYM, CT47A2, DBET, DUXB, E7EN36, FAT1, FRG1, FRG2, GARIN3, HSA-MIR-331-5P, HSA-MIR-380-3P, HSA-MIR-516B-5P, HSA-MIR-517-5P, HSA-MIR-654-5P, LRIF1, MBD3L2, MIR496, PITX1, PRR20A, PRR20E, SMCHD1, SNX25, SORBS2, TAF11,
TRIM43, YAF2, ZSCAN4
